Measles virus strain Yamagata-1: curated Gene Ontology annotations
Source: UniProt-GOA
Evidence codes: ISS sequence or structural similarity

host cell cytoplasm (cellular component, GO:0030430)
- N (Nucleoprotein): located in, ISS

host cell cytoplasmic vesicle (cellular component, GO:0044161)
- P/V/C (Protein C): located in, ISS

host cell nucleus (cellular component, GO:0042025)
- P/V/C: located in, ISS
- N: located in, ISS

host cell plasma membrane (cellular component, GO:0020002)
- M (Matrix protein): located in, ISS
